Organism: Drosophila melanogaster
Source: FlyBase phenotype annotations (phenotypic class, or the anatomical structure affected)

Genes whose perturbation gives this phenotype (2):
- numb (numb): numb<15> PMID:16139215; numb<unspecified> PMID:9739121
- Dr (Drop): Dr<Δ68> PMID:9486795

Phenotype: muscle cell of abdominal 4 dorsal oblique muscle 2
Any muscle cell (FBbt:00005074) that is part of some abdominal 4 dorsal oblique muscle 2 (FBbt:00058598).
Identifier: FBbt:00000785
Synonyms: A4 DO2 cell
Parent terms: is a muscle cell of A1-7 dorsal oblique muscle 2; is a abdominal 4 dorsal oblique muscle cell; part of abdominal 4 dorsal oblique muscle 2
